Organism: Homo sapiens
Source: LncTarD

Positively regulated targets (1):
- APC (APC regulator of Wnt signaling pathway): Hepatocellular carcinoma, ceRNA(miR-135b), cancer progression(+); PMID 32157216

Regulator (lncRNA or gene): LINC01352 (long independently transcribed non-coding RNA 1352)
